microRNA family (representative): cel-miR-1022
Species: Caenorhabditis elegans
Database: TargetScan Worm 6.2
Method: predicted from conserved seed matches in 3' UTRs; 8mer sites are usually the strongest, then 7mer-m8 and 7mer-A1

Predicted targets with a conserved site (322):
lips-5 lron-12 npr-28 cnb-1 F40F9.10 F11E6.9 unc-70 spk-1 slc-17.4 W05H9.3 ZK180.5 slc-25A29 cpg-8 nas-8 lsy-2 nas-37 C01F1.5 T01D3.3 ceh-48 ZC250.4 sqr-1 ubql-1 bus-5 pmr-1 tmem-184
nhr-162 mdt-26 nssp-46 ZK757.2 psa-3 gmps-1 lron-8 aqp-3 nspe-1 col-153 B0507.3 cct-6 pqn-36 B0457.2 fat-5 ZK945.4 nfki-1 K03B8.6 lin-52 F46H5.2 pho-12 cpsf-2 acs-16 npr-27 dbd-15
mab-5 ZK669.5 stim-1 cit-1.2 end-1 zen-4 pold-1 tmc-1 mcm-6 hsp-60 lin-23 cchl-1 cog-1 bir-1 tiar-1 fkh-7 moa-2 trpp-12 mdmh-35 tbb-1 dgk-1 W01A11.7 ZK470.1 lgc-40 fasciclin
T05A1.5 samp-1 elt-3 glb-2 F47B7.2 ntl-2.1 glb-3 tres-1 ptr-21 rab-11.1 cdc-48.1 haf-9 C08G5.5 pen-2 asic-1 dop-2 frm-3 col-115 F59B10.4 pigv-1 twk-23 cfz-2 ptr-5 tag-297 mrpl-50
ghi-1 snr-5 let-526 sde-2 slc-17.8 B0410.3 pmk-1 K10H10.4 atat-2 H13N06.2 lin-66 gnrr-7 nasp-1 T04D3.5 pgp-9 lsm-3 wrt-10 F41H10.3 cca-1 lin-39 hrg-4 lips-9 F11A10.5 mdl-1 fmi-1
twk-46 C05E11.7 nspe-2 pcn-1 F45E1.1 ant-1.1 dpy-2 R03G5.7 peb-1 ZK816.1 ceh-79 nep-21 F58D5.5 C02B10.4 mrp-6 lin-1 prp-4 dhhc-4 mfsc-1 tufm-1 gon-2 htt-1 sox-4 rbm-26 ttr-23
ddr-2 pac-1 eor-1 ins-1 egl-15 mcm-7 C34D1.4 dtmk-1 fkb-6 Y37A1B.7 H10E21.5 ahcy-1 madf-4 C32D5.7 hda-2 symk-1 scpl-3 tag-65 pxf-1 flp-18 unk-1 sax-2 nhr-49 let-756 zyg-1
C08H9.15 ttr-33 rpl-32 igeg-2 aat-3 F26F4.5 mkk-4 rab-37 hrpf-2 kcnl-2 F28F5.6 nmtn-1 T14G11.1 emb-5 ubc-7 F33H2.3 Neprilysin ddr-1 hsp-1 gld-2 inx-18 F46F2.3 C17G10.7 C17C3.11 F33G12.3
mxl-3 aff-1 T28D6.4 hyl-1 cgh-1 C15C6.1 F14B8.6 C12D12.3 gpa-7 sdn-1 snrp-27 seb-3 let-19 drap-1 F41D9.2 phb-2 fkh-9 ceh-22 hmp-1 Y42A5A.1 ccm-3 pag-3 snf-3 inx-10 C48E7.6
nssp-16 C13F10.7 glo-4 npr-21 gsp-2 sma-9 ajm-1 gpla-1 figl-1 C04G6.4 plc-1 nas-4 srr-8 ptc-1 chd-7 glb-27 kin-32 hlh-10 smc-5 tag-89 ippk-1 rgs-5 dlc-1 nhr-91 twk-17
dgk-2 gei-3 C18G1.1 lin-17 F28E10.1 K03H6.5 Y34B4A.10 kin-20 acy-1 tpxl-1 tat-4 T01C3.2 M01H9.5 F26A10.2 pqn-59 pry-1 pir-2 txdc-9 pan-1 F13H10.3 taf-9 mfsd-13.2 let-522 rabs-5 sax-7
dyn-1 Y53F4B.27 wts-1 scpl-1 epc-1 cdk-4 mnk-1 F18E3.11 nhr-68 ttn-1 glit-1 F41E6.7 F56D3.1 abts-1 vab-1 gon-1 F46C5.1 cah-5 C37H5.13 skn-1 dnj-20 cutl-29 rap-2 tbc-18 rbbp-5
pde-4 glb-8 K08E4.2 egl-30 hrpk-1 toe-2 elf-1 lin-14 srr-10 snr-3 T26A5.6 cct-8 nhr-71 C14A4.12 nhr-56 sipa-1 nspe-3 T09F3.2 fibrulin-1D lgc-41 rgs-7 snu-23
